mitochondrial ATP synthesis coupled electron transport
Candida tropicalis MYA-3404, Gene Ontology annotations

The transfer of electrons through a series of electron donors and acceptors, generating energy that is ultimately used for synthesis of ATP, as it occurs in the mitochondrial inner membrane or chloroplast thylakoid membrane.

Identifier: GO:0042775
Parent terms: is a ATP synthesis coupled electron transport
Child terms with annotated genes: mitochondrial electron transport, succinate to ubiquinone (2); mitochondrial electron transport, ubiquinol to cytochrome c (3)
Aspect: biological process
Evidence codes: IEA electronic annotation

Genes annotated directly (2):
- ATP3 (F1F0 ATP synthase subunit gamma): acts upstream of or within, IEA
- CTRG_03003 (metalloendopeptidase): acts upstream of or within, IEA

Further genes annotated to more specific terms (5):
CTRG_04772, CYC1, QCR7, QCR9, SDH4
